# PANC0203

Organism: Homo sapiens
Source: Harmonizome dataset CCLE Cell Line Gene Expression Profiles
Set type: cell line
Association: gene-cell line associations by differential expression of gene across cell lines
Measurement: gene expression by microarray

High expression (162):
LOC648691, RASA1, TUG1, ZNF264, MYH15, FGD6, NOX5, AGO3, CENPK, TRIM78P, MILR1, LOC100506473, APOC1P1, ZNF547, LOC100505912, HEXIM1, ATG16L1, ZNF805, DUSP18, BLID, TRIM66, CLNK, CMTR2, ZNF419, ARHGAP27,
LSG1, NPEPPS, TBX6, CCNB1, FAR1, CLHC1, ZNF304, VMP1, CLTC-IT1, GPATCH8, AADAC, LRCH3, ARL14, LOC100289230, DBF4B, BTBD10, TOB1, UMODL1-AS1, RBM41, CDC27, ASAP2, HMGA1P4, PRMT3, COPB1, LIF,
HMMR, HOXB3, PSMA1, NUP98, ATG9B, SPG7, JOSD1, CAPN8, EREG, GREB1L, FLG2, PADI1, RECQL5, CRYGS, A2ML1, ZDHHC13, LOC100129935, DEFB127, MTBP, ACAP2, CCDC9B, LOC644656, LUC7L3, RNF207, UEVLD,
PLCXD2, ATXN7L3, SNHG20, C1orf220, FBXO28, MCMDC2, AHSA2P, ARHGAP26, TIPARP-AS1, TEX38, UVSSA, DNAJB14, SLC35A1, TRBV10-2, LEKR1, IGHV4-31, APOL2, XIST, MST1L, CLIP4, ZNF417, LOC100288637, FAXDC2, PRR11, MIR23AHG,
ASAP1-IT1, LOC257396, CNGA4, ZNF776, PKD1L2, CHRNA10, ERCC6L2, EIF4G2, ACBD4, ACSF2, DNHD1, SREK1, MED13, NCEH1, TBC1D10A, LINC00525, RFPL3S, SIRT7, MAP4K4, LOC100131347, LOC100128653, IGHV2-5, NR1H3, ARFIP2, FANCL,
FLJ21369, C16orf46, ICAM2, KRTAP8-1, CAPRIN2, TMEM198B, LRIF1, TMEM161B, RGL3, TMUB2, CDON, BPIFB6, HBEGF, ST20, CUEDC1, PJVK, PCDH1, MEAK7, DZIP3, MSANTD2, SNHG10, CHMP2B, SIM2, TRHDE, TTC14,
FUT8, MIGA2, CACNG6, NPFF, TRIM21, VPS8, PPP1R1C, TGM2, C11orf86, LOC729506, EME1, OR1J2

Low expression (138):
PDHA1, SUB1, UXT, TBC1D7, PTGFR, ATP6V1F, CYB5R3, C2orf76, OTULIN, MRPL2, MAGED2, MAD2L2, DMGDH, EXOC3, ATP6V1E1, SLC25A1, IGLV7-43, APOO, CNR1, ZNF423, CCDC127, SDF2L1, WDR25, SLC25A11, GABARAP,
GEMIN8, YIPF3, SPIC, NDUFB6, NDUFA6, ETV2, ZNF622, LOC400692, UBL4A, IGSF6, PTP4A1, TMOD1, WDR70, TIMM22, SAP30, DXO, ZBTB35, PDHB, NDUFS6, FSIP1, DROSHA, GPKOW, NRAD1, RPF1, CUTA,
NAA38, HMGCS1, EGR2, CHRNB1, SMDT1, ATPSCKMT, UBQLN2, BAG6, DNAJC21, INSIG1, LOC100507353, EFCAB12, PMM1, GNL1, ZNF501, PROK1, C5orf22, TSR2, RAP2A, CLPTM1L, CCDC167, LSS, NEU1, DCTN3, BRK1,
PTDSS2, CHRM4, HLF, LOC100507642, PDCD6, NUDT2, TMTC4, PPP2R2D, SAMD1, NELFE, ID3, MMUT, PELP1, HSD17B10, SMIM13, SEC13, CNPY3, ELP5, CABP7, CHID1, ZNF350, CCDC12, PLBD2, WDR13, ADAMTS20,
F2RL2, SSR1, RAD1, TWIST2, ZNF624, C8orf34, MPC1, USP9Y, FAM204A, AKR7A2, ECHS1, ATP5MF, KIAA0930, UQCRC1, ZNF442, MAG, TALDO1, APTX, CDADC1, MRPS18A, TPST2, IDI1, MIPEP, LOC340017, ANKRD39,
EIF4ENIF1, UBE2L3, EEFSEC, RPLP2, DYM, ARF5, POLR3C, DRG1, POLR1E, KCNJ4, DVL2, ESS2, GTF2H4
